Organism: Danio rerio
Source: Gene Ontology annotations
Aspect: cellular component
Evidence codes: IBA biological aspect of ancestor; IEA electronic annotation; ISS sequence or structural similarity

Genes annotated directly (5):
- mplkip (M-phase specific PLK1 interacting protein): is active in, IBA
- ankrd45 (ankyrin repeat domain 45): is active in, IBA | located in, ISS
- jtb (jumping translocation breakpoint): is active in, IBA
- alkbh4 (alkB homolog 4, lysine demethylase): is active in, IBA
- klhdc8b (kelch domain containing 8B): is active in, IBA | located in, IEA

Genes annotated directly: is active in, IBA | located in, ISS; IEA (6):
aurkb, cep55l, entr1, rab11fip3, rab11fip4a, rab11fip4b

Genes annotated directly: located in, ISS (6):
spast, katna1, zgc:162255, arl3b, firrm, sirt2

Genes annotated directly: located in, IEA (29):
- ankrd54 (ankyrin repeat domain 54)
- birc6 (baculoviral IAP repeat containing 6)
- cep44 (centrosomal protein 44)
- dnm1b (dynamin 1b)
- dnm3a (dynamin 3a)
- eml3 (EMAP like 3)
- hnrnpub (heterogeneous nuclear ribonucleoprotein Ub)
- incenp (inner centromere protein)
- kif14 (kinesin family member 14)
- lzts2a (leucine zipper, putative tumor suppressor 2a)
- lzts2b (leucine zipper, putative tumor suppressor 2b)
- osgn1 (oxidative stress induced growth inhibitor 1)
- pik3c3 (phosphatidylinositol 3-kinase, catalytic subunit type 3)
- pkn1a (protein kinase N1a)
- pkn1b (protein kinase N1b)
- pkn2a (protein kinase N2a)
- pkn2b (protein kinase N2b)
- pkn3 (protein kinase N3)
- ppp1cc (protein phosphatase 1, catalytic subunit, gamma isozyme)
- septin15 (septin 15)
- septin2 (septin 2)
- septin7b (septin 7b)
- si:ch211-203d1.3 (si:ch211-203d1.3)
- ssh1a (slingshot protein phosphatase 1a)
- ssh1b (slingshot protein phosphatase 1b)
- tbck (TBC1 domain containing kinase)
- ttc28 (tetratricopeptide repeat domain 28)
- usp8 (ubiquitin specific peptidase 8)
- zgc:63587 (zgc:63587)

Genes annotated directly: located in, ISS; IEA (8):
agbl5 ccdc124 ccdc69 chmp4ba ddx11 mical1 rcc2 trappc14

Further genes annotated to more specific terms (3):
- pdcd6ip (programmed cell death 6 interacting protein)
- kif23 (kinesin family member 23)
- exoc1 (exocyst complex component 1)

GO term: midbody
A thin cytoplasmic bridge formed between daughter cells at the end of cytokinesis. The midbody forms where the contractile ring constricts, and may persist for some time before finally breaking to complete cytokinesis.
Identifier: GO:0030496
Parent terms: is a cellular anatomical structure
Child terms with annotated genes: Flemming body (5)
